GO term: catalytic complex
Species: Drosophila melanogaster
Database: Gene Ontology annotations
Description: A protein complex which is capable of catalytic activity.
Identifier: GO:1902494
Synonyms: enzyme complex
Parent terms: is a protein-containing complex
Child terms with annotated genes: phosphopyruvate hydratase complex (1); histone deacetylase complex (41); telomerase holoenzyme complex (2); proteasome core complex (26); guanylate cyclase complex, soluble (5); phenylalanine-tRNA ligase complex (2); endopeptidase Clp complex (2); aminoacyl-tRNA synthetase multienzyme complex (11); glutamate-cysteine ligase complex (2); dynein complex (58); beta-catenin destruction complex (5); glutamyl-tRNA(Gln) amidotransferase complex (3); Elg1 RFC-like complex (5); box H/ACA snoRNP complex (4); SUMO activating enzyme complex (2); ribonuclease H2 complex (3); DNA helicase complex (2); elongator holoenzyme complex (6); tricarboxylic acid cycle heteromeric enzyme complex (14); proton-transporting ATP synthase complex (24); tRNA-specific adenosine-34 deaminase complex (2); cytochrome complex (36); gamma-secretase complex (4); catalytic step 1 spliceosome (3); catalytic step 2 spliceosome (123); phosphopantothenoylcysteine decarboxylase complex (1); tRNA-splicing ligase complex (5); ubiquinone biosynthesis complex (6); NAE1-UBA3 complex (2); serine-tRNA ligase complex (2); glucosidase complex (2); phosphatase complex (34); ATPase complex (107); methylcrotonoyl-CoA carboxylase complex (2); endonuclease complex (32); exoribonuclease complex (16); GTPase complex (16); peptidase complex (102); oxidoreductase complex (153); transferase complex (596); DNA repair complex (5)
Aspect: cellular component
Further genes annotated only to more specific terms: 1281
Evidence codes: IEA electronic annotation; NAS non-traceable author statement

Genes annotated directly (2):
- Dph2 (Diphthamide biosynthesis 2): part of, NAS PMID:30877278
- Dph1 (Diphthamide biosynthesis 1): part of, NAS PMID:30877278

Genes annotated directly: part of, IEA (11):
ATPsynCF6, ATPsynCF6L, btv, Dhc98D, HIP, HIP-R, kl-2, Pp1-13C, Pp1-87B, Pp1alpha-96A, wrd
